Disease: Takayasu's arteritis
Species: Homo sapiens
Database: Rat Genome Database disease ontology annotations
Description: A vasculitis that involves inflammation of the aorta that carries blood from the heart to the rest of the body.
Identifier: DOID:2508
Synonyms: aortic arch arteritis; aortitis syndrome; idiopathic aortitis; pulseless disease; Takayasu's disease; Takayasu arteritis
Parent terms: is a Aortic Arch Syndromes; is a Arteritis; is a vascular skin disease
Evidence codes: EXP inferred from experiment; IAGP association of genotype and phenotype; IDA direct assay; IEP expression pattern

Genes annotated directly (9):
- HLA-DRB1 (major histocompatibility complex, class II, DR beta 1): susceptibility, IAGP PMID:17428358
- HLA-B (major histocompatibility complex, class I, B): susceptibility, IAGP PMID:17428358
- MMP9 (matrix metallopeptidase 9): disease progression, IEP PMID:23100088
- MMP3 (matrix metallopeptidase 3): treatment, IEP PMID:23100088
- IL2 (interleukin 2): disease progression, IDA PMID:2574087 | susceptibility, IAGP PMID:17002904
- AGER (advanced glycosylation end-product specific receptor): IEP PMID:20579752
- HLA-A (major histocompatibility complex, class I, A): susceptibility, IAGP PMID:17428358
- NOS2 (nitric oxide synthase 2): EXP from CTD PMID:25101153
- MLX (MAX dimerization protein MLX): susceptibility, IAGP PMID:23830516; IAGP PMID:30354298
